Disease: autosomal recessive dyskeratosis congenita 2
Species: Xenopus tropicalis
Database: Alliance of Genome Resources disease annotations
Description: A dyskeratosis congenita that has material basis in an autosomal recessive mutation of the NOLA2 gene on chromosome 5q35.3.
Identifier: DOID:0070017
Synonyms: DKCB2; NHP2-RELATED CONDITION
Parent terms: is a Autosomal Recessive Dyskeratosis Congenita
Evidence codes: IEA electronic annotation

Associated genes (1):
- nhp2 (NHP2 ribonucleoprotein): implicated via orthology, IEA based on NHP2 (Hsa)
